Gene set: mitotic recombination (GO:0006312)
Species: Danio rerio
Database: FishEnrichr library GO Biological Process GeneRIF Predicted zscore
Set type: genes predicted for the term from their co-expression with genes already linked to it

Genes (101):
nkx2.7, selenoh, hcfc1a, dpy30, smo, cers2b, nkx6-2, fzd7a, dla, gar1, arf1, otx2a, actl6a, alcamb, eif1axb, racgap1, cdk2, rarab, nucleolin, prpf8, gbx2, six3b, pard6gb, hoxb1a, ube2ib,
myf5, metap2b, dld, prim1, arf5, aurkb, gpc4, ncaph, nkx6-1, cdkn1ca, ewsr1a, fgfr1a, ajuba, pitx3, ccndx, cad, yap1, cemip2, meox1, ascl1b, nusap1, gli2b, cdh2, rax, carm1,
hdac1, efnb2b, dbx1b, utp25, ryk, esco2, tfap2a, olig4, gspt1l, hells, cyp2aa9, ruvbl2, rad21a, dhfr, panx1a, sec31a, igf2bp1, sox2, fbl, hoxd4a, serpinh1b, ror2, isl2a, meis3, elavl1a,
pes1, ybx1, ssrp1a, celf1, glrx3, lamb1a, smarca4a, notch3, vangl2, hes3, cdk1, fgf3, ube2ia, nolc1, her8a, epha4a, nog1, fezf2, neurog1, cdx4, fgf8a, greb1, akt2, sox11a, sae1,
pcna
